Organism: Homo sapiens
Source: Harmonizome dataset NURSA Protein-Protein Interactions
Set type: interacting protein
Association: protein-protein associations by co-occurrence of proteins in complexes recovered using IP-MS
Measurement: protein complex by immuno-precipitation followed by mass spectrometry

Genes (1):
LCN1

Gene set: SCGB1D1
secretoglobin, family 1D, member 1. The protein encoded by this gene is a member of the lipophilin subfamily, part of the uteroglobin superfamily, and is an ortholog of prostatein, the major secretory glycoprotein of the rat ventral prostate gland. This gene product represents one component of a heterodimeric molecule present in human tears whose elution profile is consistent with prostatein, a tetrameric molecule composed of three peptide components in heterodimers. Assuming that human lipophilins are the functional counterparts of prostatein, they may be transcriptionally regulated by steroid hormones, with the ability to bind androgens, other steroids and possibly bind and concentrate estramustine, a chemotherapeutic agent widely used for prostate cancer. Although the gene has been reported to be on chromosome 15, this sequence appears to be from a cluster of genes on chromosome 11 that includes mammaglobin 2. [provided by RefSeq, Jul 2008] (NCBI Entrez Gene Database, 10648)
Link: http://www.ncbi.nlm.nih.gov/gene/10648
